Disease: ARTHROGRYPOSIS, DISTAL, TYPE 2B
Species: Homo sapiens
Database: DisGeNET, all sources
UMLS: C1834523
Class: Disease or Syndrome

Score 0.3 or more (6):
TNNI2, MYH3, TPM2, TNNT3, PIEZO2, NALCN

Score 0.1 to 0.3 (2):
FBN2, ECEL1

Score below 0.1, mostly text-mined (17):
STS, RUNX2, CRK, MAPK14, GSTM2, HIF1A, HSP90AA1, IL1B, MAPK1, TNF, AIMP2, GRAP2, AHSA1, SIRT1, RNF19A, POLDIP2, HIF3A
